# positive regulation of mitotic cell cycle

Organism: Canis lupus familiaris
Source: Gene Ontology annotations
Aspect: biological process
Evidence codes: IBA biological aspect of ancestor; IEA electronic annotation; IMP mutant phenotype; ISS sequence or structural similarity

Any process that activates or increases the rate or extent of progression through the mitotic cell cycle.

Genes annotated directly (5):
- AURKA (aurora kinase A): involved in, IMP PMID:27926875
- BIRC5 (baculoviral IAP repeat containing 5): involved in, ISS
- DUSP3 (dual specificity phosphatase 3): involved in, IBA; IEA
- MDM2 (MDM2 proto-oncogene): involved in, IBA; IEA
- CCDC57 (coiled-coil domain containing 57): involved in, IBA; IEA

Genes annotated directly: involved in, IEA (6):
EIF4EBP1 FOXA1 LGMN NKX3-1 RPS6KB1 SPHK1

Further genes annotated to more specific terms (45):
- RAB11A (RAB11A, member RAS oncogene family)
- RAD51C (RAD51 paralog C)
- EIF4G1 (eukaryotic translation initiation factor 4 gamma 1)
- RRM1 (ribonucleotide reductase catalytic subunit M1)
- AIF1 (allograft inflammatory factor 1)
- DTL (denticleless E3 ubiquitin protein ligase homolog)
- RRM2B (ribonucleotide reductase regulatory TP53 inducible subunit M2B)
- MTBP (MDM2 binding protein)
- KMT2E (lysine methyltransferase 2E (inactive))
- CDCA5 (cell division cycle associated 5)
- CDC25C (cell division cycle 25C)
- CDC23 (cell division cycle 23)
- CPSF3 (cleavage and polyadenylation specific factor 3)
- CCND1 (cyclin D1)
- CCNE1 (cyclin E1)
- CDC25A (cell division cycle 25A)
- ANAPC7 (anaphase promoting complex subunit 7)
- CDC7 (cell division cycle 7)
- LSM10 (LSM10, U7 small nuclear RNA associated)
- PLK1 (polo like kinase 1)
- ANAPC5 (anaphase promoting complex subunit 5)
- LSM11 (LSM11, U7 small nuclear RNA associated)
- ADAMTS1 (ADAM metallopeptidase with thrombospondin type 1 motif 1)
- FBXO5 (F-box protein 5)
- ANAPC11 (anaphase promoting complex subunit 11)
- PPP1R10 (protein phosphatase 1 regulatory subunit 10)
- ANKRD17 (ankyrin repeat domain 17)
- RPTOR (regulatory associated protein of MTOR complex 1)
- KLHL18 (kelch like family member 18)
- CCNE2 (cyclin E2)
- RAD51B (RAD51 paralog B)
- RCC2 (regulator of chromosome condensation 2)
- RGCC (regulator of cell cycle)
- MBLAC1 (metallo-beta-lactamase domain containing 1)
- STIL (STIL centriolar assembly protein)
- SKA3 (spindle and kinetochore associated complex subunit 3)
- SASS6 (SAS-6 centriolar assembly protein)
- FGF10 (fibroblast growth factor 10)
- MAD2L1BP (MAD2L1 binding protein)
- RRM2 (ribonucleotide reductase regulatory subunit M2)
- CDC16 (cell division cycle 16)
- CDC25B (cell division cycle 25B)
- CDC20 (cell division cycle 20)
- CCND3 (cyclin D3)
- CDK1 (cyclin dependent kinase 1)

Identifier: GO:0045931
Synonyms: positive regulation of mitotic cell cycle progression; positive regulation of progression through mitotic cell cycle; up regulation of progression through mitotic cell cycle; up-regulation of progression through mitotic cell cycle; upregulation of progression through mitotic cell cycle
Parent terms: is a regulation of mitotic cell cycle; is a positive regulation of cell cycle
Regulates: positively regulates mitotic cell cycle
Child terms with annotated genes: positive regulation of mitotic cell cycle phase transition (45); negative regulation of mitotic DNA damage checkpoint (1)
